# PMC10844364__F4

Organism: Homo sapiens
Source: Harmonizome dataset PFOCR Pathway Figure Associations 2024
Set type: pathway
Association: protein-pathway associations extracted from figures in published literature
Measurement: association by literature curation

Novel acylations act as significant regulators in HCC metastasis (Pathway Figure Optical Character Recognition, )

Genes (7):
- AK2 (adenylate kinase 2)
- ALDH6A1 (aldehyde dehydrogenase 6 family member A1)
- CS (citrate synthase)
- FN1 (fibronectin 1)
- IL6 (interleukin 6)
- ITGB3 (integrin subunit beta 3)
- TFAM (transcription factor A, mitochondrial)

Study: PMC10844364
Link: https://pfocr.wikipathways.org/figures/PMC10844364__F4.html
